GO term: AP-type membrane coat adaptor complex
Species: Xenopus tropicalis
Database: Gene Ontology annotations
Description: Any of several heterotetrameric complexes that link clathrin (or another coat-forming molecule, as hypothesized for AP-3 and AP-4) to a membrane surface; they are found on coated pits and coated vesicles, and mediate sorting of cargo proteins into vesicles. Each AP complex contains two large (a beta and one of either an alpha, gamma, delta, or epsilon) subunits (110-130 kDa), a medium (mu) subunit (approximately 50 kDa), and a small (sigma) subunit (15-20 kDa).
Identifier: GO:0030119
Parent terms: is a membrane protein complex; part of membrane coat
Child terms with annotated genes: AP-3 adaptor complex (6); AP-4 adaptor complex (2); clathrin adaptor complex (19); AP-5 adaptor complex (1)
Aspect: cellular component
Evidence codes: IBA biological aspect of ancestor; IEA electronic annotation

Genes annotated directly (3):
- ap5b1 (adaptor related protein complex 5 subunit beta 1): part of, IBA
- ap5m1 (adaptor related protein complex 5 subunit mu 1): part of, IBA
- ap5s1 (adaptor related protein complex 5 subunit sigma 1): part of, IEA; IBA

Further genes annotated to more specific terms (26):
aftph, ap1b1, ap1g1, ap1g2, ap1m1, ap1m2, ap1s1, ap1s2, ap1s3, ap2a1, ap2a2, ap2b1, ap2m1, ap2s1, ap3b1, ap3b2, ap3d1, ap3m2, ap3s1, ap3s2, ap4b1, ap4e1, ap4m1, ap5z1, slc18a3,
ston1
